# 5-aminolevulinate synthase activity

Organism: Homo sapiens
Source: Gene Ontology annotations
Aspect: molecular function
Evidence codes: EXP inferred from experiment; IBA biological aspect of ancestor; IDA direct assay; IEA electronic annotation; IMP mutant phenotype

Catalysis of the reaction: glycine + H+ + succinyl-CoA = 5-aminolevulinate + CO2 + CoA.

Genes annotated directly (2):
- ALAS2 (5'-aminolevulinate synthase 2): enables, IDA PMID:14643893; IMP PMID:21252495; IMP PMID:21309041; IMP PMID:21653323; 4 more
- ALAS1 (5'-aminolevulinate synthase 1): enables, IDA PMID:16234850; IDA PMID:17975826; IEA; IBA

Identifier: GO:0003870
Parent terms: is a N-succinyltransferase activity
